Organism: Homo sapiens
Source: RegNetwork

Targets (3):
SMAD7 TGFB1 TIMP1

Regulator: ASH1L (ASH1 like histone lysine methyltransferase)
